Organism: Sus scrofa
Source: Gene Ontology annotations
Aspect: biological process
Evidence codes: IBA biological aspect of ancestor; IEA electronic annotation

Genes annotated directly (4):
- GABRB3 (gamma-aminobutyric acid type A receptor subunit beta3): involved in, IBA; IEA
- GABRA1 (gamma-aminobutyric acid type A receptor subunit alpha1): involved in, IBA; IEA
- HAPLN4 (hyaluronan and proteoglycan link protein 4): involved in, IEA
- VPS54 (VPS54 subunit of GARP complex): involved in, IEA

Genes annotated directly: involved in, IBA (13):
- GABRA3 (gamma-aminobutyric acid type A receptor subunit alpha3)
- GABRA4 (gamma-aminobutyric acid type A receptor subunit alpha4)
- GABRA5 (gamma-aminobutyric acid type A receptor subunit alpha5)
- GABRA6 (gamma-aminobutyric acid type A receptor subunit alpha6)
- GABRB1 (gamma-aminobutyric acid type A receptor subunit beta1)
- GABRE (gamma-aminobutyric acid type A receptor subunit epsilon)
- GABRG1 (gamma-aminobutyric acid type A receptor subunit gamma1)
- GABRG3 (gamma-aminobutyric acid type A receptor subunit gamma3)
- GABRP (gamma-aminobutyric acid type A receptor subunit pi)
- GABRQ (gamma-aminobutyric acid type A receptor subunit theta)
- GABRR1 (gamma-aminobutyric acid type A receptor subunit rho1)
- GABRR2 (gamma-aminobutyric acid type A receptor subunit rho2)
- GABRR3 (gamma-aminobutyric acid type A receptor subunit rho3)

Further genes annotated to more specific terms (1):
- BEST1 (bestrophin 1)

GO term: synaptic transmission, GABAergic
The vesicular release of gamma-aminobutyric acid (GABA). from a presynapse, across a chemical synapse, the subsequent activation of GABA receptors at the postsynapse of a target cell (neuron, muscle, or secretory cell) and the effects of this activation on the postsynaptic membrane potential and ionic composition of the postsynaptic cytosol. This process encompasses both spontaneous and evoked release of neurotransmitter and all parts of synaptic vesicle exocytosis. Evoked transmission starts with the arrival of an action potential at the presynapse.
Identifier: GO:0051932
Synonyms: GABAergic synaptic transmission; synaptic transmission, GABA mediated; synaptic transmission, gamma-aminobutyric acid mediated; synaptic transmission, gamma-aminobutyric acid-ergic
Parent terms: is a chemical synaptic transmission
Child terms with annotated genes: gamma-aminobutyric acid secretion, neurotransmission (1)
